Disease: phosphoenolpyruvate carboxykinase deficiency, cytosolic
Species: Homo sapiens
Database: GenCC gene-disease validity submissions
Identifier: MONDO:0009866

Genes (1):
- PCK1 (phosphoenolpyruvate carboxykinase 1): strong (autosomal recessive, Labcorp Genetics (formerly Invitae)) PMID:10938127 PMID:16300682; strong (autosomal recessive, PanelApp Australia) PMID:24863970 PMID:26971250; definitive (autosomal recessive, ClinGen) PMID:16300682 PMID:24863970
